APOA1-AS
Homo sapiens, Enrichr library lncHUB lncRNA Co-Expression

Set type: genes whose expression correlates most with the named gene across public RNA-seq samples
Resource: https://amp.pharm.mssm.edu/lnchub/

Genes (100):
- CFHR1 (complement factor H related 1)
- ITIH2 (inter-alpha-trypsin inhibitor heavy chain 2)
- APOA1 (apolipoprotein A1)
- F11 (coagulation factor XI)
- PGLYRP2 (peptidoglycan recognition protein 2)
- TFR2 (transferrin receptor 2)
- C8B (complement C8 beta chain)
- HAAO (3-hydroxyanthranilate 3,4-dioxygenase)
- OTC (ornithine transcarbamylase)
- APOB (apolipoprotein B)
- CA5A (carbonic anhydrase 5A)
- MAT1A (methionine adenosyltransferase 1A)
- AHSG (alpha 2-HS glycoprotein)
- PLA2G12B (phospholipase A2 group XIIB)
- SMLR1 (small leucine rich protein 1)
- SLC2A2 (solute carrier family 2 member 2)
- PROC (protein C, inactivator of coagulation factors Va and VIIIa)
- ANG (angiogenin)
- SERPINA10 (serpin family A member 10)
- FTCD (formimidoyltransferase cyclodeaminase)
- SLC22A9 (solute carrier family 22 member 9)
- PLG (plasminogen)
- PAQR9 (progestin and adipoQ receptor family member 9)
- AMBP (alpha-1-microglobulin/bikunin precursor)
- ABCG8 (ATP binding cassette subfamily G member 8)
- HPR (haptoglobin-related protein)
- RBP4 (retinol binding protein 4)
- CCL16 (C-C motif chemokine ligand 16)
- KLKB1 (kallikrein B1)
- ACOT12 (acyl-CoA thioesterase 12)
- THPO (thrombopoietin)
- GCKR (glucokinase regulator)
- MST1 (macrophage stimulating 1)
- SLC22A7 (solute carrier family 22 member 7)
- SERPIND1 (serpin family D member 1)
- ABCG5 (ATP binding cassette subfamily G member 5)
- LEAP2 (liver enriched antimicrobial peptide 2)
- CYP2D6 (cytochrome P450 family 2 subfamily D member 6 (gene/pseudogene))
- GAMT (guanidinoacetate N-methyltransferase)
- SLC13A5 (solute carrier family 13 member 5)
- AFM (afamin)
- HPX (hemopexin)
- APOH (apolipoprotein H)
- PIPOX (pipecolic acid and sarcosine oxidase)
- SAA4 (serum amyloid A4, constitutive)
- HAO1 (hydroxyacid oxidase 1)
- CPN1 (carboxypeptidase N subunit 1)
- PON1 (paraoxonase 1)
- FUOM (fucose mutarotase)
- F2 (coagulation factor II, thrombin)
- CFHR2 (complement factor H related 2)
- SPP2 (secreted phosphoprotein 2)
- ASGR1 (asialoglycoprotein receptor 1)
- CPN2 (carboxypeptidase N subunit 2)
- F7 (coagulation factor VII)
- SERPINA2 (serpin family A member 2 (gene/pseudogene))
- GLYCTK (glycerate kinase)
- PLGLB1 (plasminogen like B1)
- SARDH (sarcosine dehydrogenase)
- C8A (complement C8 alpha chain)
- PROZ (protein Z, vitamin K dependent plasma glycoprotein)
- CHST13 (carbohydrate sulfotransferase 13)
- TMPRSS6 (transmembrane serine protease 6)
- C8G (complement C8 gamma chain)
- APOM (apolipoprotein M)
- UPB1 (beta-ureidopropionase 1)
- A1BG (alpha-1-B glycoprotein)
- AGXT (alanine--glyoxylate aminotransferase)
- CPB2 (carboxypeptidase B2)
- ALB (albumin)
- APOA5 (apolipoprotein A5)
- APOC3 (apolipoprotein C3)
- VTN (vitronectin)
- MASP2 (MBL associated serine protease 2)
- ADH1A (alcohol dehydrogenase 1A (class I), alpha polypeptide)
- SLC38A3 (solute carrier family 38 member 3)
- SERPINF2 (serpin family F member 2)
- C4BPB (complement component 4 binding protein beta)
- F9 (coagulation factor IX)
- MLXIPL (MLX interacting protein like)
- ITIH3 (inter-alpha-trypsin inhibitor heavy chain 3)
- A1CF (APOBEC1 complementation factor)
- NR1I3 (nuclear receptor subfamily 1 group I member 3)
- APOC2 (apolipoprotein C2)
- ARG1 (arginase 1)
- GOLT1A (golgi transport 1A)
- APOC4-APOC2 (APOC4-APOC2 readthrough (NMD candidate))
- ITIH4 (inter-alpha-trypsin inhibitor heavy chain 4)
- SERPINA4 (serpin family A member 4)
- SLC27A5 (solute carrier family 27 member 5)
- ITIH1 (inter-alpha-trypsin inhibitor heavy chain 1)
- APOC1 (apolipoprotein C1)
- ANGPTL3 (angiopoietin like 3)
- SLC38A4 (solute carrier family 38 member 4)
- F12 (coagulation factor XII)
- GLTPD2 (glycolipid transfer protein domain containing 2)
- ASGR2 (asialoglycoprotein receptor 2)
- PXMP2 (peroxisomal membrane protein 2)
- PLGLB2 (plasminogen like B2)
- SERPINA11 (serpin family A member 11)
